organelle inner membrane
Mus musculus, Gene Ontology annotations

The inner, i.e. lumen-facing, lipid bilayer of an organelle envelope; usually highly selective to most ions and metabolites.

Identifier: GO:0019866
Parent terms: is a organelle membrane; part of organelle envelope
Child terms with annotated genes: nuclear inner membrane (54); mitochondrial inner membrane (569)
Aspect: cellular component
Further genes annotated only to more specific terms: 621
Evidence codes: IEA electronic annotation; ISO sequence orthology; ISS sequence or structural similarity

Genes annotated directly (1):
- Neu4 (sialidase 4): located in, ISS; IEA; ISO
